Organism: Homo sapiens
Source: TFLink, small- and large-scale evidence

Targets (38):
ACYP2, AGBL5, ALG3, ANKRD36, CBFB, CDC45, CLN3, DMAP1, DNAAF19, ECE2, EEF1AKMT4, EEF1AKMT4-ECE2, EFTUD2, FAM187A, GIN1, H4C1, HMGB1, HNRNPC, HSPA6, ILF2, KCTD5, MMADHC, MRPL52, MTTP, NSFL1C,
NUBPL, PNN, PPIP5K2, RAB11A, RAB7A, RBL1, RPL7L1, SLC7A7, SNRPB, TRMT10A, UFD1, UQCRC2, WWP2

Transcription factor: MCRS1 (microspherule protein 1)
